ZNF286A (zinc finger protein 286A)
Homo sapiens, ChEA3 tissue library, adipose

Content: genes co-expressed with the factor in samples of this tissue

Co-expressed genes (300):
TMTC3, PPAT, KDM5B, CAND1, ZNF229, FAS, KBTBD6, TASOR2, RLIM, SAMD15, HIF1A, TNPO1, FAM171B, COPB1, DCAF13, ELOVL4, SPTY2D1, ASCC3, MAPK6, LMAN1, COPB2, TENT5A, SIX4, RARS1, NUDT11,
LPAR1, DPY19L1, BCAT1, ZKSCAN5, ZSCAN23, IARS1, MINAR1, PCDHGB4, BAG2, DZIP1, TRIM37, GTF3C4, DNAH14, TMEM184C, KDM1A, TWSG1, USP46, TMEM263, FAF2, S1PR2, HACD3, ZNF425, SFXN1, HYCC1, KLHL11,
SLC16A1, ZNF184, TGS1, SLC35F5, POPDC3, BEND6, FANCB, SEC31A, MFAP3, SLC7A11, HEATR1, EPRS1, FKBP14, SGMS2, PANX1, UGGT2, DPY19L3, ABCE1, RBM12, RP11-598P20.3, TP53BP1, MSH6, POLH, FAM216A, POLR3B,
CAPRIN1, SEC23A, SSR1, KIAA1586, CARNMT1, GSR, CHEK1, FSBP, CDK6, IKBIP, MTAP, MAN2A1, TXLNA, TPST1, ULBP3, GMPS, TRIM32, MAP1A, POLR3D, THG1L, RAB23, SMIM13, TAF2, FKTN, PAFAH1B2,
PTPN13, G3BP2, ARSJ, MRPS30, AP4E1, NEK10, HSPA13, URB1, TARS1, DSEL, EMC1, MORF4L2, TLCD5, ZNF8-ERVK3-1, TMED7, P4HA1, INTS13, CCDC138, IPO7, SLC2A13, ZZZ3, PFKM, UTP20, GLIS3, ZNF215,
ZNF280C, MINPP1, NCS1, YME1L1, SKIC3, SCRN1, FBXO30, PIGN, IBTK, YEATS2, ZNF497, VEPH1, ZNF614, GZF1, TBC1D19, ZNF616, PHTF1, JAM3, UGDH, TNFRSF10B, PALB2, GXYLT2, ZNF81, TMEM39A, B3GALNT2,
IL1RAP, ZNF749, ZNF543, UGGT1, YIPF5, NOC3L, MIB1, MSANTD4, GPX8, USP32, EDEM3, ZSCAN20, OTULIN, DEPDC7, UTP25, TRAM2, NANP, ZNF214, C6orf120, GNAI3, LRRC8E, CDH10, EXOC8, ALDH18A1, SLC38A2,
DHX29, NSUN3, CALU, CPT1C, NSF, SSR3, MCFD2, RPL7L1, PDE7B, BZW1P2, PTPRK, METTL15, SLC1A1, PAPPA, NCAM2, PARPBP, PRKCA, ADAMTS6, P3H1, COA7, GTF3C1, ENTPD7, ATP8B2, TP53RK, HEATR6,
P4HA2, RASSF8, ZFP69B, IGF2BP3, AEN, SGTB, FBN1, KLHL42, DNAJC16, POGLUT2, UCK2, PDCD11, WEE1, ZNF484, SRPRB, EIF2AK4, SRXN1, LSM11, ZNF772, MOCS3, PSD3, BNC2, G3BP1, LRRC58, SHC3,
SOCS5, ZNF468, TOR1AIP2, TCP11L1, DDX31, SH3PXD2B, CA12, ZNF565, LARS1, ADAM17, FKBP10, SENP8, NF2, SEC14L2, ZNF805, HDLBP, DNAAF2, ZKSCAN7, NIFK, TSPAN5, SMG8, ATP10D, LAMC1, LTBP1, TXNRD1,
ADAM9, B3GNT9, C8orf88, SLC4A7, ZMAT3, DDX20, ZNF623, FRMD6, NSFP1, TEX10, METAP1, RCN1, ITGAV, SAP30, SRFBP1, CEP76, ZRANB3, SLC9A7, WDR12, DDB1, ANO4, FEZ1, ALG2, SCN8A, SLC30A9,
SPRING1, FBXW8, NPM1, CCNT1, NBAS, SQLE, COL5A2, PTPRG, REV3L, DNM1P47, HOMER1, PCDHGA11, ZNF132, IGF2BP2, RPS11P5, DNAJC13, SELENOI, ZNF79, USP38, TENM3, FAM114A1, RP11-722G7.1, IFT80, STT3B, RIMOC1
